TAF4B
Homo sapiens, miEAA, miRTarBase mature

microRNAs (7):
hsa-miR-197-3p, hsa-miR-30e-5p, hsa-miR-30a-5p, hsa-miR-30b-5p, hsa-miR-30d-5p, hsa-miR-26b-5p, hsa-miR-30c-5p
